response to reactive oxygen species
Macaca mulatta, Gene Ontology annotations

Any process that results in a change in state or activity of a cell or an organism (in terms of movement, secretion, enzyme production, gene expression, etc.) as a result of a reactive oxygen species stimulus. Reactive oxygen species include singlet oxygen, superoxide, and oxygen free radicals.

Identifier: GO:0000302
Synonyms: response to active oxygen species; response to AOS; response to reactive oxidative species; response to reactive oxygen intermediate; response to ROI; response to ROS
Parent terms: is a response to oxidative stress; is a response to oxygen-containing compound
Child terms with annotated genes: response to oxygen radical (16); cellular response to reactive oxygen species (71); response to hydrogen peroxide (33)
Aspect: biological process
Evidence codes: IBA biological aspect of ancestor; IEA electronic annotation; ISS sequence or structural similarity

Genes annotated directly (3):
- APOD (apolipoprotein D): involved in, IBA; IEA; ISS
- HYAL1 (hyaluronidase 1): involved in, IEA; ISS
- HYAL2 (hyaluronidase 2): involved in, IEA; ISS

Genes annotated directly: involved in, IEA (7):
CAT, FOXP3, HIF1A, PJVK, PLK3, PTPRN, RLIG1

Further genes annotated to more specific terms (73):
A0A5F8AKU6 ABL1 ADAM9 ADPRS ANKZF1 APOA4 ATM CCS CRYGD CYGB CYP1B1 ECT2 EDN1 ERCC6L2 FABP1 FER FOS FXN GPR37 GPR37L1 GPX1 HDAC6 IL6 LRRK2 MAP2K4
MAP3K5 MAPK13 MAPK7 MAPK8 MAPK9 MB MMP3 MT3 NET1 NFE2L2 NOS3 NQO1 OGG1 PARK7 PDCD10 PDK2 PEX10 PEX12 PEX13 PEX14 PEX2 PEX5 PLEKHA1 PPEF2 PPIF
PRDX1 PRDX2 PRDX3 PRDX5 PRKAA1 PRKCD PTPRK RELA RIPK1 RPS3 SETX SIRT1 SOD1 SOD2 SOD3 SRC STK25 TET1 TNFAIP3 TRPA1 TRPM2 TXNRD2 UCP1
